Organism: Homo sapiens
Source: miEAA, NPInter mature

microRNAs (19):
hsa-miR-583, hsa-miR-140-3p, hsa-miR-203a-3p, hsa-miR-4251, hsa-miR-221-3p, hsa-miR-449b-3p, hsa-miR-34c-3p, hsa-miR-922, hsa-miR-455-3p, hsa-miR-34b-3p, hsa-miR-1324, hsa-miR-33a-3p, hsa-miR-449a, hsa-miR-580-3p, hsa-miR-619-3p, hsa-miR-449c-3p, hsa-miR-631, hsa-miR-132-3p, hsa-miR-34a-3p

microRNA set: PDLIM7
